# regulation of mesodermal cell differentiation (GO:1905770)

Organism: Caenorhabditis elegans
Source: WormEnrichr library GO Biological Process GeneRIF
Set type: genes linked to the term through PubMed papers that mention both

Genes (15):
cdk-8, tbx-37, glp-1, let-381, hlh-2, tbx-35, ceh-34, unc-62, mls-2, hlh-8, eya-1, fozi-1, tbx-38, hlh-3, ceh-20
